GO0051259 protein oligomerization
Rattus norvegicus, miEAA, miRWalk GO mature

microRNAs (4):
rno-miR-29c-3p, rno-miR-29a-3p, rno-miR-1-3p, rno-miR-29b-3p
